Structure: adult fruitless aSP-j neuron
Species: Drosophila melanogaster
Database: Alliance of Genome Resources curated wild-type expression
Description: Adult fruitless neuron that develops from neuroblast DALcl2 (AOTUv4) (Ito et al., 2013; Yu et al., 2013). There are approximately 26 of these cells per hemisphere (Cachero et al., 2010).
Identifier: FBbt:00110467
Synonyms: fru-aSP-j
Parent terms: is a fruitless expressing neuron; is a adult AOTUv4 lineage neuron

Genes expressed here (1):
- fru (fruitless): (adult stage, in situ reporter) PMID:20832311
